Organism: Homo sapiens
Source: miEAA, miRPathDB GO Biological process mature

microRNAs (3):
hsa-miR-140-5p hsa-miR-3659 hsa-miR-34a-5p

microRNA set: regulation of protein homooligomerization
